# hsa-miR-2681-5p

Organism: Homo sapiens
Source: DIANA-TarBase v9

Targets supported by HITS-CLIP (332):
ABCA5 ABLIM1 ACTN2 ADAM10 ADAM23 ADD3 ADNP2 AFDN AGO2 ANK2 ANKH ANKRD13C API5 ARFGEF1 ARIH1 ARPP19 ASNSD1 ATMIN ATP2A2 ATP6AP2 ATRX ATXN7 BACH2 BAHCC1 BCOR
BET1 BPGM BRD10 BTG1 CABIN1 CALM1 CALN1 CBX4 CCAR1 CCZ1 CD47 CDC50A CELF1 CEP350 CEP57 CEP78 CEP97 CHGA CNBP CNDP2 CNKSR2 CNOT8 CPEB4 CPLX2 CS
CSDE1 CTIF CTNNA2 CTNNB1 CUL2 CYFIP2 DDX1 DDX17 DHX33 DHX9 DIP2A DLGAP1 DNAJC8 DYNC1H1 DYNC2H1 EDEM1 EIF2S3 EIF4G3 EIF5B ELAVL2 ELOA ELOVL5 EMSY ENC1 ENPP5
ENSG00000258790 ENSG00000285304 ENSG00000285542 ENSG00000288725 EP300 EPB41L2 EPHA3 ERC1 ERH ERI2 ERMN ESF1 ETNPPL EXOC5 EXOC6 FAM135B FAM168A FAM177A1 FARP1 FBXO22 FBXO28 FGD6 FGF14 FIGNL1 GAPDH
GDAP2 GLB1 GLG1 GLI3 GLMN GLT1D1 GLTP GNAS GNG3 GNL2 GPR180 GRM5 GTF2A1 H1-3 HECTD1 HGS HS2ST1 HSP90AB1 HSPA9 HUWE1 INO80 INTS5 IPO7 ITFG1 ITGA1
KALRN KBTBD8 KCNJ9 KCNQ3 KCTD20 KDM5C KIF1B KIF21A KIFAP3 KLF6 KLHL15 KMT2A KMT2C LATS1 LDB3 LGMN LHX2 LONP2 LRATD2 LRRC8B LRRCC1 LTV1 MACF1 MAP1B MAP2
MAP3K9 MAPK14 MAPRE2 MARCHF6 MARCHF7 MATR3 MDH1 MDN1 MED13 MEF2C METTL3 METTL4 MN1 MPRIP MROH7-TTC4 MRPS33 MSH3 MTDH MTMR4 MTRFR MTURN MYEF2 MYO5A N4BP2 NAA16
NABP1 NCAM1 NCOA2 NDN NDRG4 NDUFC2 NEDD4L NFXL1 NIFK NIN NPTXR NRDC NSUN2 NUDT21 NUMB NUP85 ORAI2 OTUD6B PAFAH1B1 PANK3 PARP6 PCDH19 PCDH7 PCGF5 PDS5B
PDXP PFDN1 PFKFB3 PGAP1 PGAP4 PGK1 PHF3 PI4KA PIM1 PIP4K2A PLD5P1 PLEKHA1 PLEKHH1 PLXNA2 PPFIA3 PPIG PPP1CC PPP3CC PPP6R2 PREP PRMT8 PRPF8 PRPSAP2 PRRC2B PSMA6
PTAR1 PUM1 RAB10 RAB11FIP2 RAB33A RABGAP1L RACK1 RALGAPB RARS1 RBM12 RBM26 RBM5 RHOBTB3 RIMBP2 RIMS2 RIMS3 RLIM RMND5A RNF114 ROBO2 ROCK2 RPL37A RPN1 RPS6KB1 SAMD8
SBK1 SCARB2 SCD SCN1A SCP2 SCRN1 SDCCAG8 SETX SFT2D1 SH3GL3 SHISA6 SLC35F5 SLC66A1 SLC9A6 SNX13 SON SORBS1 SP3 SPIRE1 SREBF2 SRSF3 SS18 SSX2IP ST13 STAU1
SUGT1 SYNCRIP SYNJ2 SYNRG TADA2B TAF3 TANK TBC1D20 TCEAL9 TCF4 TENM2 TFE3 TJP1 TMED7 TMEM131 TMEM245 TMEM62 TRAPPC11 TRIM28 TRIM33 TRIO TRPC3 TSPAN13 TSPAN7 TTC4
TTLL1 TTPAL TXLNA UBE2W UBR3 UMPS UQCRB UQCRC2 USP34 USP4 VLDLR WAPL WASL WNK1 WNK3 XPO5 YIPF4 ZEB2 ZFY ZKSCAN1 ZMIZ1 ZNF292 ZNF300 ZNF322 ZNF326
ZNF428 ZNF620 ZNF662 ZNF740 ZUP1 ZYG11B ZZZ3
